Organism: Homo sapiens
Source: miEAA, miRWalk GO mature

microRNAs (9):
hsa-miR-26b-5p, hsa-miR-375-3p, hsa-miR-346, hsa-miR-1-3p, hsa-miR-326, hsa-miR-146a-5p, hsa-miR-19b-3p, hsa-miR-30a-5p, hsa-miR-21-5p

microRNA set: GO0019060 intracellular transport of viral proteins in host cell
